Disease: periventricular nodular heterotopia 6
Species: Homo sapiens
Database: Rat Genome Database disease ontology annotations
Description: A periventricular nodular heterotopia that has material basis in heterozygous mutation in the ERMARD gene on chromosome 6q27.
Identifier: DOID:0061269
Synonyms: PVNH6
Parent terms: is a periventricular nodular heterotopia; is a autosomal dominant disease
Evidence codes: IAGP association of genotype and phenotype

Genes annotated directly (1):
- ERMARD (ER membrane associated RNA degradation): IAGP from ClinVar; IAGP from OMIM; IAGP from ClinVar PMID:24056535; 2 more
